Organism: Escherichia coli K-12
Source: Gene Ontology annotations
Aspect: cellular component
Further genes annotated only to more specific terms: 870
Evidence codes: IDA direct assay; IEA electronic annotation; IPI physical interaction

Genes annotated directly (81):
- gabD (succinate-semialdehyde dehydrogenase (NADP(+)) GabD): part of, IDA PMID:20174634
- udp (uridine phosphorylase): part of, IDA PMID:3546298
- patD (gamma-aminobutyraldehyde dehydrogenase): part of, IDA PMID:16023116
- tolB (Tol-Pal system periplasmic protein TolB): part of, IDA PMID:12054823
- tdcB (catabolic threonine dehydratase): part of, IDA PMID:381296
- glsA (glutaminase 1): part of, IDA PMID:18459799
- galU (UTP--glucose-1-phosphate uridylyltransferase): part of, IDA PMID:17322528
- feaB (phenylacetaldehyde dehydrogenase): part of, IDA PMID:16731973
- kch (K(+) channel Kch): part of, IDA PMID:9657392
- ilvC (ketol-acid reductoisomerase (NADP(+))): part of, IDA PMID:23036858
- yihU (3-sulfolactaldehyde reductase): part of, IDA PMID:19372223
- casB (type I-E CRISPR system Cascade subunit CasB): part of, IDA PMID:18703739; IDA PMID:25103409
- hpt (hypoxanthine phosphoribosyltransferase): part of, IDA PMID:12070315
- menE (o-succinylbenzoate--CoA ligase): part of, IDA PMID:8955296
- atoB (acetyl-CoA acetyltransferase): part of, IDA PMID:9904
- maa (maltose O-acetyltransferase): part of, IDA PMID:12731863
- hdhA (7-alpha-hydroxysteroid dehydrogenase): part of, IDA PMID:2007545
- cpoB (cell division coordinator CpoB): part of, IDA PMID:20455268
- fabI (enoyl-): part of, IDA PMID:10398587
- dnaJ (chaperone protein DnaJ): part of, IDA PMID:9103205
- ansB (L-asparaginase 2): part of, IDA PMID:8434007
- uidA (beta-glucuronidase): part of, IDA PMID:21051639
- nagA (N-acetylglucosamine-6-phosphate deacetylase): part of, IDA PMID:9143339
- rhaA (L-rhamnose isomerase): part of, IDA PMID:10891278
- ppnN (nucleotide 5'-monophosphate nucleosidase): part of, IDA PMID:29511080; IDA PMID:31023582
- chbA (N,N'-diacetylchitobiose-specific PTS enzyme IIA component): part of, IDA PMID:15654077
- guaB (inosine 5'-monophosphate dehydrogenase): part of, IDA PMID:44191
- ydfG (3-hydroxy acid dehydrogenase YdfG): part of, IDA PMID:12535615
- csrD (regulator of CsrB and CsrC decay): part of, IDA PMID:26507976
- rapZ (RNase adaptor protein RapZ): part of, IDA PMID:28977623
- hiuH (hydroxyisourate hydrolase/transthyretin-related protein): part of, IDA PMID:12542701
- yeiG (S-formylglutathione hydrolase/S-lactoylglutathione hydrolase): part of, IDA PMID:16567800
- pdxH (pyridoxine/pyridoxamine 5'-phosphate oxidase): part of, IDA PMID:15858270
- cmoB (tRNA U34 carboxymethyltransferase): part of, IDA PMID:25855808
- glaH (glutarate dioxygenase GlaH): part of, IDA PMID:11910018
- araD (L-ribulose-5-phosphate 4-epimerase AraD): part of, IDA PMID:9548961
- dcd (dCTP deaminase): part of, IDA PMID:15539408
- moaC (cyclic pyranopterin monophosphate synthase): part of, IDA PMID:10903949
- speG (spermidine N-acetyltransferase): part of, IPI with speG PMID:8077207
- casE (pre-CRISPR RNA endonuclease): part of, IPI with cas1 PMID:21219465; IDA PMID:25103409
- dnaK (chaperone protein DnaK): part of, IDA PMID:9103205
- folE (GTP cyclohydrolase 1): part of, IDA PMID:7663943; IDA PMID:821948
- grpE (nucleotide exchange factor GrpE): part of, IDA PMID:9103205
- kbaY (tagatose-1,6-bisphosphate aldolase 1): part of, IDA PMID:10712619
- psuG (pseudouridine-5'-phosphate glycosidase): part of, IDA PMID:23066817
- tnaA (tryptophanase): part of, IDA PMID:4551942
- patZ (peptidyl-lysine N-acetyltransferase): part of, IDA PMID:26251518
- cutA (copper binding protein CutA): part of, IDA PMID:12949080
- ychN (DsrE/F sulfur relay family protein YchN): part of, IDA PMID:12836674
- pyrG (CTP synthetase): part of, IDA PMID:15157079
- arnA (fused UDP-4-amino-4-deoxy-L-arabinose formyltransferase/UDP-glucuronate dehydrogenase): part of, IDA PMID:15939024
- srlD (sorbitol-6-phosphate 2-dehydrogenase): part of, IDA PMID:6384188
- entA (2,3-dihydro-2,3-dihydroxybenzoate dehydrogenase): part of, IDA PMID:21166461
- ridA (enamine/imine deaminase, redox-regulated chaperone): part of, IDA PMID:10595546
- norV (anaerobic nitric oxide reductase flavorubredoxin): part of, IDA PMID:9660187
- metF (5,10-methylenetetrahydrofolate reductase): part of, IDA PMID:9922232
- rihA (pyrimidine-specific ribonucleoside hydrolase RihA): part of, IDA PMID:16411753
- casA (type I-E CRISPR system Cascade subunit CasA): part of, IDA PMID:18703739; IDA PMID:25103409
- yfcE (phosphodiesterase YfcE): part of, IDA PMID:17586769
- rihB (pyrimidine-specific ribonucleoside hydrolase RihB): part of, IDA PMID:14993681
- gldA (L-1,2-propanediol dehydrogenase/glycerol dehydrogenase): part of, IDA PMID:30839292
- pepP (Xaa-Pro aminopeptidase): part of, IDA PMID:2851590
- seqA (negative modulator of initiation of replication): part of, IDA PMID:11457824
- yeaW (carnitine monooxygenase subunit YeaW): part of, IDA PMID:18286376
- dut (dUTP diphosphatase): part of, IDA PMID:1311056
- yrdA (hexapeptide repeat-containing protein YrdA): part of, IDA PMID:22868757
- gmhA (D-sedoheptulose 7-phosphate isomerase): part of, IDA PMID:18056714
- gpt (xanthine-guanine phsophoribosyltransferase): part of, IDA PMID:9100006
- wrbA (NAD(P)H:quinone oxidoreductase): part of, IDA PMID:27183467
- metC (cystathionine beta-lyase/L-cysteine desulfhydrase/alanine racemase): part of, IDA PMID:8831789
- aldA (aldehyde dehydrogenase A): part of, IDA PMID:3308886
- rep (ATP-dependent DNA helicase Rep): part of, IEA
- fbp (fructose-1,6-bisphosphatase 1): part of, IPI with fbp PMID:11825604
- betB (betaine aldehyde dehydrogenase): part of, IDA PMID:2194570
- casD (type I-E CRISPR system Cascade subunit CasD): part of, IDA PMID:18703739; IDA PMID:25103409
- poxB (pyruvate oxidase): part of, IDA PMID:6985891
- rraA (ribonuclease E inhibitor protein A): part of, IDA PMID:14499605
- mazF (endoribonuclease toxin MazF): part of, IDA PMID:12718874
- kdsA (3-deoxy-D-manno-octulosonate 8-phosphate synthase): part of, IDA PMID:10734095
- casC (type I-E CRISPR system Cascade subunit CasC): part of, IDA PMID:21219465; IDA PMID:25103409
- mazE (antitoxin of the MazF-MazE toxin-antitoxin system MazE): part of, IDA PMID:12718874

GO term: protein-containing complex
A stable assembly of two or more macromolecules, i.e. proteins, nucleic acids, carbohydrates or lipids, in which at least one component is a protein and the constituent parts function together.
Identifier: GO:0032991
Synonyms: macromolecular complex; macromolecule complex; protein containing complex
Parent terms: is a cellular_component
Child terms with annotated genes: condensin complex (3); transcription regulator complex (50); alkyl hydroperoxide reductase complex (2); dimethyl sulfoxide reductase complex (4); type II protein secretion system complex (14); type III protein secretion system complex (9); mismatch repair complex (3); protein-DNA complex (101); single-stranded DNA-binding protein complex (1); TAM protein secretion complex (2); H-NS-Hha complex (2); methyl accepting chemotaxis protein complex (7); membrane protein complex (327); respiratory chain complex (37); extracellular protein-containing complex (8); nuclear protein-containing complex (16); intracellular protein-containing complex (81); catalytic complex (327); Dxr protein complex (1); replication inhibiting complex (5); DnaB-DnaC complex (2); DNA bending complex (5); iron-sulfur cluster assembly complex (8); transporter complex (299); divisome complex (12); ribonucleoprotein complex (59)
